# ZNF222 (zinc finger protein 222)

Organism: Homo sapiens
Source: ChEA3 tissue library, brain
Content: genes co-expressed with the factor in samples of this tissue

Co-expressed genes (300):
RAD21L1, HSPE1P14, AGGF1P5, ITIH6, RP11-550I24.3, MTND3P8, HMGN1P24, LVRN, MMP21, OR2A1, RP11-155G15.3, SALL3, CTD-2313J17.3, JTBP1, AC006115.6, ANKRD30BP3, CHCHD2P11, GNAI3, LAMTOR3, INSR, TSPY17P, PRKD3, ZNF93, ENPP7, MTCO3P45,
RP11-513D4.3, JAK1, OR5D17P, RP3-369A17.6, RP11-406H23.5, DEFB135, NDST4, POTEM, CTA-326K9.1, RP11-1058G23.1, VN1R33P, STMN1, RP11-325P15.1, OR51T1, TMEM247, RP13-492C18.1, TMEM89, RP11-612J15.3, ZNF410, TCF12, SELENOV, CNTNAP3P5, SRGAP2B, HSF2, LIMA1,
LSM12, RP11-75A9.1, RP11-671E7.1, CTD-2046J7.1, RP11-792A8.1, RAD51B, RFC5, RP11-570J4.1, DEPDC7, MAP3K1, STAG1, ZNF781, AL590235.1, TRIM51HP, KRT18P50, TGIF1, RP11-568G20.2, CTC-535M15.1, DBI, DPH6, SET, TUBAL3, SNRPGP10, MMS22L, TUBB4BP3,
ATP6V1G1P7, SFTA3, DDX5, RP11-325O24.2, SOS2, RNF182, BCHE, RP11-278J20.2, RPS15AP6, UBA3, RP11-639E23.1, RGS13, ZWILCH, THOC2, COMMD2, RRM1, TAS2R31, RP11-91A18.1, XRRA1, ZFP62, ZNF585A, SPRY1, CNOT9, TUBA1A, PYROXD2,
ZNF791, AC092835.2, CTC-209L16.1, BARD1, KRT16P4, EIF4E, TEX10, MARCKS, NBPF10, AC009502.1, EYA3, EMSY, DDX60L, PTPRZ1, SRSF6, IBTK, SNRPGP18, THRAP3, SLC35F1, G6PC1, TRIM27, CTD-2611O12.6, BTN2A3P, NFIA, SPDYE2,
RCL1, HAT1, C3orf38, NUP107, RANBP17, SEPTIN7P7, MPHOSPH9, H2AZ1, FANCI, ZNF133, HTRA4, SPATA19, WTAP, RP11-33E24.3, AC012354.8, DHX36, FABP7, SH2D1A, TMEM33, BAG4, RP11-192N10.2, ARF4, SAR1B, PGM3, FERP1,
PEX3, MORF4L1, RNFT1, ZFP90, RPS3AP15, TRPC7, COPS4, AC016577.1, TOB1, FLVCR1, SEPTIN7P1, SEMA5A, CICP17, AQR, GLYATL1P2, OTUD3, ANKRD10, C3orf70, UFM1, CSNK1A1, DHX15, RP11-430A19.2, WI2-2221J1.1, SRGAP2C, ELOVL6,
IGDCC4, POGLUT1, ZBTB1, CPNE3, MSH6, NUP98, LRRN3, CSGALNACT2, RP11-530N7.2, ETV5, RP11-572P18.1, RP4-630J13.1, AC083899.3, PSMA6, HNRNPUP1, AMZ2P2, UBA6, TIGD1, RP11-453N18.1, LDHAL6CP, MTF1, IGSF11, ZNF252P, SPRY2, ADAD1P2,
ITGB3BP, PAPSS1, DTL, PATE4, RAB40AL, CACNB2, SCGN, RPL21P12, NEMP1, KLHDC8A, GLYATL1, HOPX, ERO1A, CGGBP1, STOX1, RP11-385D13.1, ARL6IP1, WEE1, ACY1, ZNF426, RP11-642E20.5, APOL4, DDX3Y, RP11-113D6.10, PHLDA1,
CALM2P3, MAPK1IP1L, DPYSL2, RP11-3K24.2, TCF4, ALG8, ADH5, PSMB3, DEDD, MTCYBP32, CRB1, ZNF644, CCNE2, BEST3, SERBP1P2, BUD31P2, GAD1, HSPE1P28, CDX4, DCTN4, ETV4, KLHL28, CHP1, ASB4, LINC02898,
NBPF14, SAE1, RP11-162I7.2, SERINC5, ZNF286A, RP5-1073F15.1, AC073325.2, SYT6, PCDHB3, RP11-728D14.6, B3GALT1, CPSF3, CKS2, SDCBP, TMPRSS11B, NHSL1, RBMX, PTEN, RPS26P45, CTC-359D24.3, STIM2, ANGPTL1, CLPS, DCLRE1A, SRSF3,
MIDEAS, SP3, XPNPEP1, RARS1, C6orf62, SARNP, CTD-2554C21.2, UBE3D, FFAR1, ABHD3, TECRL, SLAMF1, BEST4, DNAJB1P1, STT3A, HSPE1P5, ZNF418, DCAF16, ADNP, ZSWIM2, SYNE2, ODR4, MRPL50, NBPF11, RIMKLBP2
